# Tufting enteropathy

Organism: Homo sapiens
Source: Enrichr library Rare Diseases AutoRIF ARCHS4 Predictions
Set type: genes associated with a disease
Resource: https://amp.pharm.mssm.edu/geneshot/

Genes (200):
ACE, ACE2, ACSL5, ACTN4, ADH1C, AKR7A3, ALDOB, AMN, ANO9, ANPEP, ANXA11, AOC1, AP1M2, APOBEC1, ARHGEF16, ARHGEF5, ATP1A1, ATP8B1, B3GNT3, BAIAP2L1, BAIAP2L2, BICDL2, BTNL3, BTNL8, C11orf86,
C1orf115, CAMSAP3, CANT1, CAPN1, CAPN5, CBLC, CCL15-CCL14, CDC42BPG, CDC42EP5, CDH1, CDH17, CDHR2, CDHR5, CDX1, CDX2, CEACAM5, CEP170B, CES2, CGN, CHP2, CLCA1, CLCA4, CLDN3, CLDN4, CLDN7,
CLRN3, CLUH, CNNM4, CORO1B, CPO, CREB3L3, CYP2J2, CYP4F12, DEFA5, DEFA6, DGAT1, DHRS11, DMBT1, DNM2, DPEP1, ELF3, ELMO3, ENPEP, ENTPD8, EPB41L4B, EPCAM, EPS8L2, EPS8L3, ERBB3, ESRP2,
ESRRA, F11R, FABP1, FABP2, FAM3D, FCGBP, FUT3, FXYD3, GBA3, GIPC1, GMDS, GNA11, GPA33, GUCA2A, GUCA2B, GUCY2C, HHLA2, HKDC1, HNF4A, HSD11B2, IGHA2, IL22RA1, INAVA, INF2, ISX,
JUP, KHK, KIAA2013, KLF5, KRT19, KRT20, LAD1, LGALS3BP, LGALS4, LRP5, LSR, LYPD8, MALL, MAOA, MEP1A, MGAT4B, MINK1, MISP, MLEC, MOGAT2, MST1R, MTMR11, MTTP, MUC13, MUC17,
MUC3A, MYH14, MYO1A, MYO1D, MYO5B, NBL1, NHERF4, NHSL3, NR1H4, NR1I2, NR2F6, OGDH, OLFM4, PCK2, PHGR1, PKP3, PLA2G2A, PLCB3, PLEKHG6, PLS1, PLXNB2, POF1B, PPP1R14D, PPP1R16A, PRAP1,
PRR15, PRR15L, PRSS8, PTPRH, RAB25, RBP2, REG4, SACK1H, SCNN1A, SDCBP2, SELENOP, SERINC2, SI, SLC10A2, SLC13A2, SLC23A1, SLC25A10, SLC26A3, SLC27A4, SLC39A5, SLC44A4, SLC51B, SLC5A1, SLC6A19, SLC9A3,
SOWAHB, SPINT1, ST14, ST6GALNAC1, TFF3, TJP3, TM4SF20, TMC4, TMEM253, TMEM45B, TMEM54, TMIGD1, TPRN, TRIM15, TRIM31, TSPAN8, UGT2B17, UPF1, USH1C, VIL1, VILL, VIPR1, VWA1, XPNPEP2, ZG16
